Compounds and their targets, Probes & Drugs
Organism: Homo sapiens

Ginsenoside C: PRKAA2 (biochemical pActivity 7.78); PRKAB1 (biochemical pActivity 7.78); PRKAG1 (biochemical pActivity 7.78)
GINSENOSIDE RD: PRKAA2 (biochemical pActivity 7.78); PRKAB1 (biochemical pActivity 7.78); PRKAG1 (biochemical pActivity 7.78)
MOGROL: PRKAA2 (cellular pActivity 5.52); PRKAB1 (cellular pActivity 5.52); PRKAG1 (cellular pActivity 5.52)
PF-07293893: PRKAA2 (cellular pActivity 7.52); PRKAB2 (cellular pActivity 7.52); PRKAG3 (cellular pActivity 7.52)
MT47-100: PRKAB2 (allosteric modulator; biochemical pActivity 4.61); PRKAB1 (activator; biochemical pActivity 5.43)
RO0316873-000: PRKACA (biochemical pActivity 5.0); PRKCB (biochemical pActivity 4.29); PRKCG (biochemical pActivity 4.29)
PD217478: PRKACA (biochemical pActivity 5.7); ROCK1 (biochemical pActivity 6.92)
WAY-657460: PRKACA (biochemical pActivity 5.72); ROCK1 (biochemical pActivity 7.04); CYP3A4 (biochemical pActivity 6.12)
KT-5720: PRKACA (biochemical pActivity 5.82); ROCK2 (biochemical pActivity 5.74)
PD088652: PRKACA (biochemical pActivity 6.56); AKT1 (biochemical pActivity 8.21)
US9493490, E: PRKACA (biochemical pActivity 8.22); AKT1 (biochemical pActivity 7.67); RPS6KA1 (biochemical pActivity 8.08)
ARC-1028: PRKACA (biochemical pActivity 8.27); ROCK2 (biochemical pActivity 9.33); AKT3 (biochemical pActivity 7.84)
PD235059: PRKACA (covalent)
PD235031: PRKACA (covalent; biochemical pActivity 10.7)
PD235025: PRKACA (covalent; biochemical pActivity 6.2)
PD235023: PRKACA (covalent; biochemical pActivity 8.38)
PD195350: PRKACA (inhibitor; covalent)
Imeglimin: PRKAG1 (modulator); PRKAB1 (modulator); PRKAA1 (modulator)
PD082871: PRKCA (biochemical pActivity 4.46); TOP1 (biochemical pActivity 7.28)
POLIUMOSIDE: PRKCA (biochemical pActivity 4.61)
LEUCOSCEPTOSIDE A: PRKCA (biochemical pActivity 4.72)
NPC 15437: PRKCA (biochemical pActivity 4.72); PRKCB (biochemical pActivity 4.7); PRKCG (biochemical pActivity 4.7)
PLANTAINOSIDE D: PRKCA (biochemical pActivity 4.83)
RO3300896-000: PRKCA (biochemical pActivity 5.38); GSK3B (biochemical pActivity 7.51)
CALCEOLARIOSIDE A: PRKCA (biochemical pActivity 6.22)
PKCTheta-IN-2: PRKCA (biochemical pActivity 6.86); PRKCQ (inhibitor; biochemical pActivity 9.6; cellular pActivity 7.64)
PKCiota-IN-2: PRKCA (biochemical pActivity 7.15); PRKCI (biochemical pActivity 8.55); PRKCE (biochemical pActivity 6.46)
PD134385: PRKCA (biochemical pActivity 7.35); PRKCI (biochemical pActivity 8.57); PRKCE (biochemical pActivity 7.35)
TPPB: PRKCA (biochemical pActivity 7.92)
THYMELEATOXIN: PRKCA (biochemical pActivity 9.54)
Mezerein: PRKCA (biochemical pActivity 9.57)
Ingenol-3-bezoate: PRKCA (biochemical pActivity 9.85); PRKCD (biochemical pActivity 8.97)
Compound 41: PRKCA (cellular pActivity 5.77); PRKCQ (inhibitor; biochemical pActivity 7.64; cellular pActivity 7.64)
PD185039: PRKCA (cellular pActivity 6.18); PRKCD (cellular pActivity 6.04)
PD128175: PRKCA (cellular pActivity 6.35); PRKCQ (cellular pActivity 8.7)
PD185040: PRKCA (cellular pActivity 6.5); PRKCD (cellular pActivity 6.28)
FORSYTHIASIDE: PRKCA (inhibitor; biochemical pActivity 5.72); KDM1A (cellular pActivity 5.09)
RO0320346-000: PRKCB (biochemical pActivity 4.54); PRKCG (biochemical pActivity 4.54)
AdoC(betaAsp)2AlaArg6: PRKCB (biochemical pActivity 4.57)
RO0317328-000: PRKCB (biochemical pActivity 4.86); PRKCG (biochemical pActivity 4.86)
